Organism: Mus musculus
Source: Enrichr library Allen Brain Atlas
Set type: genes expressed above or below the brain average in a brain structure
Resource: http://www.brain-map.org/

Up-regulated or higher (301):
Prr15l, Chmp4c, B4galt2, Coro1c, Tfe3, Hspa1l, Glra3, Ccl24, Tnfrsf12a, Kdm4b, Slc13a5, Alx1, Gdf1, Fgr, Msgn1, Wfikkn2, Hinfp, Dennd4b, Negr1, Fbxo43, Ap2m1, Igfals, Tubg2, C4ORF47, Gata3,
Mrpl52, Blcap, C19ORF68, Ildr1, Tmem219, Krt27, S100g, Lime1, Stmn3, Srd5a2, Nab1, Bcl9l, Bmper, Fcer2a, Aldh18a1, Rax, Ift56, Wnt5a, Gnas, Tmem120b, Mlxipl, Tmlhe, Pkig, Lonrf3, Synpr,
Smyd3, Lypd1, Mst1r, Ccna2, F8, Marcksl1, Tox3, Il17a, Scn5a, Gfod2, Washc1, Csnk2a2, Dhcr7, Gps2, C9ORF85, C12ORF50, Rasa1, Eipr1, Bbs2, Dhrs11, Cblc, Klk12, Slc43a1, Adgrf4, Kti12,
Nr2f1, Cdh16, Engase, Nme3, Avp, Gngt2, Tnfaip3, Hoxa4, Psme1, Ift27, Med11, Wdr19, Rmnd1, Ucp2, Ankmy2, Otud6a, Gas1, Ilkap, Pld2, Trmt6, Acvrl1, Tuba1b, Trim26, Pias4, Tacr1,
Eif4ebp3, Fjx1, Galnt11, Aimp2, Eif4enif1, ZNF483, Mrgprx2, Stac2, Vrk2, Gmfb, Flvcr1, SLC22A24, Zbtb34, Erh, Mrpl27, Mapk9, Sim1, Hoxb1, Riok3, Klhl18, Tmem97, Aurkc, Oma1, Exosc5, Slc52a2,
Gfm2, Pex5, Gnpat, Tbc1d10b, Rnf167, Npy2r, C4ORF26, Sfxn1, Runx1t1, Mios, Spem1, Trib2, Ccl11, Myh11, Lrrc25, Npas4, Papola, Slain1, Ccdc42, Tceal9, Hdgf, Pnck, Ebf4, Tmem128, Tfr2,
Ccdc159, Bdh2, Spink1, Rars2, Sstr1, Fbxo8, Pcdha4, Egln2, Pum1, Slc67a2, Get4, Mn1, Ciao2a, Gtf2f2, Ssr4, Atxn1, Mucl3, Eif2b2, Mab21l1, Rbm19, Erlin1, Cyb5rl, Pigm, Ifnar1, Rps19,
Pnmt, Kcnk13, Mc4r, Klhl36, Wtip, Cav1, Phlda1, Dll4, Dicer1, Cxcl16, Tomm6, Dsg1a, Garin1b, Slc31a2, Nfxl1, Npas3, Il4ra, Rnpepl1, Fahd1, Baz1b, Rdh12, Rtl3, Myh4, Mrps5, Grin1,
Arl4a, Foxj3, Btg4, Lgals12, Cbx5, Crk, Itih5, Rin2, Ilf2, Eefsec, Ankrd34a, Rufy1, Prss21, N4bp1, Nme4, Kctd19, Sgcd, Abhd5, Necab2, Vegfa, Lrrc69, Slc16a8, Pglyrp3, Cd209a, Tmc4,
Dact1, Mms22l, Rhbdf2, C5ORF42, Gtf2h1, Aldh3b1, Ino80, Tekt3, Antxr2, KIAA2022, Rnf183, C10ORF35, Inmt, Camk2d, Dnajb12, Six1, Lta4h, Zfp524, Nup160, Cep250, Rbm6, Nr2e1, Cyb5b, Tjp1, Hook3,
Dlg5, Zfp354a, Gpr85, Lcmt1, Hip1, Insyn2a, Kcnv2, Plekha1, Gadd45b, Txndc11, Mia2, Zfr, Rad54l, Proc, Rsph4a, Deup1, Rrm1, Ripply3, Cd163, Eps8l1, Fis1, Ppm1m, Arr3, Smc5, Fli1,
Akap3, Slpi, Armc7, Mrps31, Itfg1, Ror2, Plk4, Snip1, Ccdc25, Pllp, Ccin, Sptlc1, Dmrtb1, Usp36, Cdo1, Kprp, Cuzd1, Psma7, Aadac, Cpa3, Moap1, Il2rg, Ormdl3, Aurkb, Ap3d1,
Pnlip

Down-regulated or lower (300):
Abca6, Acyp1, Adgrd1, Adipor2, Aifm3, Ak4, Amn, Angpt4, Arsj, Asb14, Avpr2, B3galnt2, Bach2, Best1, Brdt, C11ORF97, C14ORF166, C15ORF27, C16ORF86, C17ORF74, C22ORF23, C3ORF20, C8ORF76, Cabp4, Cabyr,
Camsap1, Carmil1, Casp9, Catsperg2, Ccdc116, Cd3g, Cdkl1, Cenpo, Chchd1, Chtf18, Cib3, CLCA4, Cldn22, Cnn3, Col15a1, Col8a1, Cox4i2, Cpvl, Crybb2, Ctla4, Ctrc, Cxcl3, CXORF23, Cyp39a1, Dand5,
Dcun1d1, Dexi, Dguok, Dmrta1, Dnajc5g, Dynlt5, Dytn, E4f1, Ehmt1, Eif1b, Eif3k, Eml3, Enpep, Etfb, Eya4, Fam117a, Fam135a, Fam174a, Fam8a1, Fam98b, Fbxl17, Fbxo24, Fcrla, Fgf5, Folr2,
Fsip2, Fut4, Galc, Garin5a, Gatad2a, Gemin5, Gga3, Glb1l3, Gnb3, Golt1a, Gpbp1l1, Gpr3, Gpr4, Gpx2, Grm6, Gys1, Hao2, Has2, Hc, Hdhd3, Hdx, Helq, Hexim2, Cpd, Hus1b,
Hvcn1, Iah1, Idua, Iho1, Il15ra, Il36a, Itfg2, Itgad, Itgb1bp1, Itpkb, Jrkl, Kcnk7, Kcp, KIAA0391, KIAA1751, Kif26a, Kifc3, Klhl34, Krt6b, Lcn12, Letm2, Lgals3bp, Lif, Llgl1, LOC102723899,
Lvrn, Mageb5, Marchf11, Mars2, Matn3, Mccc1, Mcm2, Med18, Mep1b, Mettl1, Mettl5, Mlana, Mocs3, Mrpl34, Mrpl47, Msl1, Msx1, Mthfd1, Mutyh, Myo1d, Naaladl1, Nanos3, Nbeal2, Ndufc1, Nfe2l3,
Nipal1, Nkd1, Nmral1, Nprl3, Nr2e3, Nt5dc1, Ntn4, Or2b11, Or4k5, Or52b4, Or6k2, Ostn, Ovgp1, Pafah1b3, Pak1ip1, Paqr8, Pcbd2, Pcgf3, Pcid2, Pdcd1, Pdp2, Pex26, Pgc, Phf8, Phlpp1,
Pin1, Pkn3, Pla2g1b, Pla2g4f, Plaa, Pnliprp1, Pold4, Polr1f, Popdc1, Pptc7, Prdm6, Prkra, Prmt7, Prr18, Prr5l, Psmb2, Pter, Ptger1, Ptprm, Pudp, Pus3, Pus7l, Pusl1, Rab39b, Rd3,
Rdh14, REG1B, Rgs6, Rgs9bp, Rhpn1, Rigi, Rin3, Rinl, Rnf20, Ros1, Rrp15, Rsad2, Rtkn2, Rwdd3, S100a4, Scand1, Scgb1a1, Scgn, Sec24a, Sec24b, Sema4a, Sema7a, Septin2, Sgo2a, Sh2d1b1,
Skic3, Slc10a1, Slc13a1, Slc15a3, Slc16a12, Slc20a1, Slc22a15, Slc22a4, Slc2a2, Slc35d2, Slc39a14, Slc5a12, Slc61a1, Smarcd2, Smc2, Snrnp35, Sp1, Spef1, Srd5a3, Ssu72, Stard5, Stk38l, Stox1, Stra6, Syce1,
TAS2R1, Tas2r138, TAS2R7, Tbx22, Tektl1, Thsd4, Tiparp, Tlr1, Tlr5, Tmc3, Tmem245, Tmem71, Tmem74, Tmem95, Tonsl, Tpd52l2, Tspan11, Txndc17, Tyw1, Ube3c, Ubqln3, Ubxn7, Ugcg, Upf2, Utp3,
Vangl1, Veph1, Vhl, Wfikkn1, Wnt6, Wnt8b, Xkr5, Xpc, Xrra1, Zbtb40, Zbtb42, Zdhhc16, Zfc3h1, Zfp1, Zfp354b, Zfp36l2, Zfp407, ZNF266, ZNF395, ZNF519, ZNF707, ZNF804B, Znrf4, Zswim5, Zup1

Set: Nucleus of the lateral olfactory tract, layer 3
